# sphinganine-1-phosphate aldolase activity

Organism: Saccharomyces cerevisiae S288C
Source: Gene Ontology annotations
Aspect: molecular function
Evidence codes: EXP inferred from experiment; IBA biological aspect of ancestor; IDA direct assay; IEA electronic annotation; RCA reviewed computational analysis

Catalysis of the reaction: sphinganine 1-phosphate = phosphoethanolamine + palmitaldehyde.

Genes annotated directly (1):
- DPL1 (sphinganine-1-phosphate aldolase DPL1): enables, EXP PMID:20696404; EXP PMID:25345524; IDA PMID:9334171; EXP PMID:9464245; 3 more

Identifier: GO:0008117
Parent terms: is a aldehyde-lyase activity
